Organism: Homo sapiens
Source: Harmonizome dataset GO Biological Process Annotations 2015
Set type: biological process

Genes (44):
- RORC (RAR related orphan receptor C)
- IL15 (interleukin 15)
- BLM (BLM RecQ like helicase)
- NCOR1 (nuclear receptor corepressor 1)
- EOMES (eomesodermin)
- RC3H1 (ring finger and CCCH-type domains 1)
- ELF4 (E74 like ETS transcription factor 4)
- FUT7 (fucosyltransferase 7)
- RPL22 (ribosomal protein L22)
- BCL11B (BCL11 transcription factor B)
- IL12B (interleukin 12B)
- ABL1 (ABL proto-oncogene 1, non-receptor tyrosine kinase)
- GATA3 (GATA binding protein 3)
- PAX1 (paired box 1)
- DOCK2 (dedicator of cytokinesis 2)
- RORA (RAR related orphan receptor A)
- TNFSF4 (TNF superfamily member 4)
- IL4 (interleukin 4)
- IFNG (interferon gamma)
- TCF7 (transcription factor 7)
- RELB (RELB proto-oncogene, NF-kB subunit)
- LEF1 (lymphoid enhancer binding factor 1)
- ANXA1 (annexin A1)
- SEMA4A (semaphorin 4A)
- SATB1 (SATB homeobox 1)
- BCL3 (BCL3 transcription coactivator)
- STOML2 (stomatin like 2)
- TXK (TXK tyrosine kinase)
- PTGER4 (prostaglandin E receptor 4)
- ITK (IL2 inducible T cell kinase)
- TNFSF8 (TNF superfamily member 8)
- CLEC4F (C-type lectin domain family 4 member F)
- ABL2 (ABL proto-oncogene 2, non-receptor tyrosine kinase)
- RSAD2 (radical S-adenosyl methionine domain containing 2)
- RC3H2 (ring finger and CCCH-type domains 2)
- IL18R1 (interleukin 18 receptor 1)
- BATF (basic leucine zipper ATF-like transcription factor)
- IRF1 (interferon regulatory factor 1)
- ATP7A (ATPase copper transporting alpha)
- FOXP1 (forkhead box P1)
- INS (insulin)
- NKX2-3 (NK2 homeobox 3)
- BRAF (B-Raf proto-oncogene, serine/threonine kinase)
- HLA-E (major histocompatibility complex, class I, E)

Gene list: alpha-beta t cell activation
The change in morphology and behavior of an alpha-beta T cell resulting from exposure to a mitogen, cytokine, chemokine, cellular ligand, or an antigen for which it is specific. (Gene Ontology, GO_0046631)
Link: http://amigo.geneontology.org/amigo/term/GO:0046631
